microRNA set: ZNF749
Species: Homo sapiens
Database: miEAA, miRTarBase mature

microRNAs (95):
- hsa-miR-1227-3p
- hsa-miR-1228-5p
- hsa-miR-1273h-5p
- hsa-miR-144-3p
- hsa-miR-149-3p
- hsa-miR-16-1-3p
- hsa-miR-1827
- hsa-miR-1910-3p
- hsa-miR-196a-3p
- hsa-miR-221-5p
- hsa-miR-2467-3p
- hsa-miR-30b-3p
- hsa-miR-30c-1-3p
- hsa-miR-30c-2-3p
- hsa-miR-3122
- hsa-miR-3128
- hsa-miR-3529-5p
- hsa-miR-3612
- hsa-miR-3689a-3p
- hsa-miR-3689b-3p
- hsa-miR-3689c
- hsa-miR-377-5p
- hsa-miR-379-5p
- hsa-miR-383-3p
- hsa-miR-3913-5p
- hsa-miR-3929
- hsa-miR-4252
- hsa-miR-4257
- hsa-miR-4282
- hsa-miR-4451
- hsa-miR-4478
- hsa-miR-4494
- hsa-miR-4499
- hsa-miR-450a-1-3p
- hsa-miR-4524b-3p
- hsa-miR-4537
- hsa-miR-455-3p
- hsa-miR-4645-3p
- hsa-miR-4649-3p
- hsa-miR-4650-3p
- hsa-miR-4659a-3p
- hsa-miR-4659b-3p
- hsa-miR-4695-5p
- hsa-miR-4709-5p
- hsa-miR-4722-5p
- hsa-miR-4728-5p
- hsa-miR-4768-3p
- hsa-miR-4789-3p
- hsa-miR-4790-3p
- hsa-miR-4793-3p
- hsa-miR-485-5p
- hsa-miR-510-3p
- hsa-miR-5186
- hsa-miR-520d-5p
- hsa-miR-524-5p
- hsa-miR-548ae-3p
- hsa-miR-548ah-3p
- hsa-miR-548aj-3p
- hsa-miR-548am-3p
- hsa-miR-548aq-3p
- hsa-miR-548j-3p
- hsa-miR-548x-3p
- hsa-miR-550b-2-5p
- hsa-miR-5582-3p
- hsa-miR-6086
- hsa-miR-6089
- hsa-miR-6499-3p
- hsa-miR-650
- hsa-miR-6511a-5p
- hsa-miR-6512-3p
- hsa-miR-6513-5p
- hsa-miR-6516-5p
- hsa-miR-665
- hsa-miR-6720-5p
- hsa-miR-676-5p
- hsa-miR-6779-5p
- hsa-miR-6780a-5p
- hsa-miR-6785-5p
- hsa-miR-6788-5p
- hsa-miR-6799-5p
- hsa-miR-6808-5p
- hsa-miR-6840-3p
- hsa-miR-6875-3p
- hsa-miR-6883-5p
- hsa-miR-6884-5p
- hsa-miR-6893-5p
- hsa-miR-7106-5p
- hsa-miR-7160-5p
- hsa-miR-766-3p
- hsa-miR-7703
- hsa-miR-7977
- hsa-miR-8073
- hsa-miR-887-5p
- hsa-miR-940
- hsa-miR-941
